Organism: Candidozyma auris
Source: Gene Ontology annotations
Aspect: biological process
Evidence codes: IEA electronic annotation

Genes annotated directly: acts upstream of or within, IEA (5):
B9J08_002749, B9J08_003611, B9J08_003626, B9J08_003424, B9J08_002497

Further genes annotated to more specific terms (3):
B9J08_000074, B9J08_004970, GLC7

GO term: positive regulation of mitotic metaphase/anaphase transition
Any process that activates or increases the frequency, rate or extent of the cell cycle process in which a cell progresses from metaphase to anaphase during mitosis, triggered by the activation of the anaphase promoting complex by Cdc20/Sleepy homolog which results in the degradation of Securin.
Identifier: GO:0045842
Synonyms: up regulation of mitotic metaphase/anaphase transition; up-regulation of mitotic metaphase/anaphase transition; upregulation of mitotic metaphase/anaphase transition
Parent terms: is a regulation of mitotic metaphase/anaphase transition; is a positive regulation of mitotic nuclear division; is a positive regulation of mitotic sister chromatid separation; is a positive regulation of mitotic cell cycle phase transition; is a positive regulation of metaphase/anaphase transition of cell cycle
Regulates: positively regulates metaphase/anaphase transition of mitotic cell cycle
Child terms with annotated genes: negative regulation of mitotic spindle assembly checkpoint signaling (3)
